Organism: Mus musculus
Source: Mouse Genome Informatics, Mammalian Phenotype annotations of single-gene genotypes

Genes whose perturbation gives this phenotype (3):
- Creb1 (cAMP responsive element binding protein 1): Creb1<tm1.1Berd>/Creb1<tm1.1Berd> PMID:21931825
- Dmd (dystrophin, muscular dystrophy): Dmd<mdx>/Y PMID:19535499; Dmd<mdx>/Dmd<mdx> PMID:19535499
- Itgb1 (integrin beta 1 (fibronectin receptor beta)): Itgb1<tm2Son>/Itgb1<tm2Son> PMID:12620989

Further genes annotated to more specific terms (7):
- Mymk (myomaker, myoblast fusion factor)
- Tmem182 (transmembrane protein 182)
- Mapk14 (mitogen-activated protein kinase 14)
- Arhgap26 (Rho GTPase activating protein 26)
- Mymx (myomixer, myoblast fusion factor)
- Dll1 (delta like canonical Notch ligand 1)
- Syisl (Synpo2 intron sense-overlapping lncRNA)

Phenotype: abnormal myotube morphology
any structural anomaly of any of the multinucleated cells that are formed when proliferating myoblasts exit the cell cycle, differentiate and fuse
Identifier: MP:0030957
Parent terms: is a abnormal myogenesis
Child terms with annotated genes: abnormal myotube differentiation (7)
